Organism: Homo sapiens
Source: ChEA3 tissue library, all tissues
Content: genes co-expressed with the factor in samples of this tissue

Co-expressed genes (300):
INTU, HTN1, ZNF286A, CFAP69, ASB3, CCDC122, KCNV1, RPAP2, PCDHA4, DYNAP, TIGD1, FRK, AL023806.1, AP002962.1, UGGT2, CCDC169, ZNF471, TEX9, MMS22L, XRCC2, RP11-455G16.1, SPATA6L, OLA1P3, RANBP17, LDHAL6CP,
FAM228B, EFCAB3, ZNF670-ZNF695, ODF2L, WTIP, IGFL4, ZNF37BP, MIPOL1, FBXO15, NXNL2, PTBP2, ZNF675, CYB5R5, PDE6A, POU5F2, LINC02898, ARHGAP28, RP11-307A17.2, NOPCHAP1, ZNF37A, FSIP2, FGF13, ADAMTSL3, ZDHHC15, TMEM212,
SLC22A25, ZC3H11D, TMC2, GPALPP1, ZNF382, MCF2L2, HELB, AC008072.1, CCDC125, SHISA9, CLN5, CXADR, INO80C, SMAD2, ZNF814, ZNF480, AKR1B15, ZNF891, ZNF519, TMEM182, FAM241A, ZNF85, ACOT11, RO60, ALG11,
SPTLC3, ZNF286B, KIAA1328, ASPA, PRDM5, CDKL5, USP33, EYS, ERVW-1, ATP10B, SRD5A1, SHPRH, CCDC30, RP11-749H20.3, RP11-153M7.3, EPPIN, ZNF280D, TEX35, ZSCAN30, FOXN2, TPH2, KCNE4, RP5-1000K24.2, PGBD2, SOX11,
ZBTB8B, EFCAB6, POTEC, AP4S1, ATRX, WDPCP, CATSPERB, CTD-2311M21.2, MDM4, RP11-646I6.3, CYB5R4, GLIPR1L2, HTRA4, ARL17B, PLEKHA5, B4GALNT2, ASTN2, CBX5, EIF4E, MTRFR, CYSLTR1, THUMPD1, STK33, ZNF714, KYNU,
N4BP2L2, RP11-453N18.1, DDHD1, GPR137C, OPRD1, TCF23, BLOC1S6, TRAPPC3L, ATP9B, RP11-536C10.3, UTS2B, RP11-10O17.1, CCDC90B, LHFPL5, PPIP5K2, ICA1L, MAPK1IP1L, ZNF793, FOXL2NB, TOGARAM2, ALG9, ANKLE1, DNA2, NUP155, ANKRD36,
AC156455.2, CFAP54, ZNF445, HLA-L, ZNF121, REXO1L1P, TOR1AIP2, RP11-169L17.3, FAM221A, USP37, ZNF527, ETNK1, DCLRE1C, ADAM32, ORC4, RASEF, WNK3, SLC25A16, MPV17L, ARRDC3, TCAF2, LRIG2, USHBP1, SANBR, GNRHR2,
CSPG4P12, PKD1L2, RP1-76C18.1, KIAA2012, PHIP, GTF2IP7, MYLK3, MRPL42, C2orf92, LIX1, TRIM73, LCLAT1, LINC00680, GSTO2, ZNF721, CEP112, WHAMMP3, SUZ12P1, HTN3, MBD5, N4BP2, ZNF254, RP11-551L14.4, ACVR2A, ARID2,
DNTTIP2, ALPK1, AEBP2, APOL4, SULT1B1, ZNF486, FAM47E, SRP9, SLFN12L, AFG2A, TTC34, FOXG1, IQCF3, CATSPERG, GALR1, ZNF544, ZNF850, ZNF431, ZNF8, ZNF713, PUS7L, SFT2D2, ZNF91, SHC4, ENAH,
C12orf60, ZNF626, ALG10B, HSD17B2, CAPS2, ZNF774, CTD-3006G17.2, ST8SIA1, TCTN1, GOLGA2P11, METTL6, RSPRY1, CTC-281F24.3, SAR1A, FERRY3, KIR3DX1, RP11-226E21.4, EPB41L4A, SCART1, C4orf36, TASOR, RBM28, PRDM7, RGPD5, TTC7B,
ZNF791, COX18, RP11-484L7.2, MPHOSPH9, ANKRD36BP2, RP11-203I2.2, ZNF233, CA5A, CTD-2554C21.2, STRC, SUGT1, PATE4, INSL6, SRSF3, HCAR1, ERCC6L2, GLB1L3, PCDHGA8, TMEM213, LCOR, FCRL5, ZNF292, ZNF347, MAGI2, SLC30A7,
ZNF117, TCF4, ZNF708, CFAP92, CHD7, ZNF518B, MORF4L1, AMN1, CHRM5, TBC1D32, ATP5F1AP10, RP11-74M13.4, TUT4, SUCLG2P4, NEDD4, GSG1, HNRNPH1, CECR7, CCDC138, REV3L, MORC4, MPP4, ABCA9, ANKRD10, ZNF451

Transcription factor: ZNF124 (zinc finger protein 124)
